Disease: developmental and epileptic encephalopathy 51
Species: Xenopus laevis
Database: Alliance of Genome Resources disease annotations
Description: A developmental and epileptic encephalopathy characterized by onset of intractable seizures and hypotonia in the first days or weeks of life and severely delayed psychomotor development that has material basis in homozygous or compound heterozygous mutation in the MDH2 gene on chromosome 7q11.
Identifier: DOID:0080433
Synonyms: DEE51; early infantile epileptic encephalopathy 51; EIEE51
Parent terms: is a early infantile epileptic encephalopathy; is a autosomal recessive disease; is a developmental and epileptic encephalopathy
Evidence codes: IEA electronic annotation

Associated genes (2):
- mdh2.L (malate dehydrogenase 2 L homeolog): implicated via orthology, IEA based on MDH2 (Hsa)
- mdh2.S (malate dehydrogenase 2 S homeolog): implicated via orthology, IEA based on MDH2 (Hsa)
